Organism: Homo sapiens
Source: Harmonizome dataset GeneRIF Biological Term Annotations
Set type: biological term
Association: gene-biological term associations from literature-supported statements describing functions of genes
Measurement: association by literature curation

Genes (17):
- PPARG (peroxisome proliferator activated receptor gamma)
- MIR146A (microRNA 146a)
- DEFB4A (defensin beta 4A)
- DEFB1 (defensin beta 1)
- CD207 (CD207 molecule)
- TLR2 (toll like receptor 2)
- TLR5 (toll like receptor 5)
- HMGB1 (high mobility group box 1)
- MEFV (MEFV innate immunity regulator, pyrin)
- GBP1 (guanylate binding protein 1)
- TNF (tumor necrosis factor)
- PLG (plasminogen)
- CCL20 (C-C motif chemokine ligand 20)
- SOCS3 (suppressor of cytokine signaling 3)
- FPR1 (formyl peptide receptor 1)
- DUSP3 (dual specificity phosphatase 3)
- TLR4 (toll like receptor 4)

Gene list: commensal
